Organism: Macaca mulatta
Source: Gene Ontology annotations
Aspect: biological process
Evidence codes: IEA electronic annotation

Genes annotated directly (3):
- CYP19A1 (cytochrome P450 family 19 subfamily A member 1): involved in, IEA
- SPP1 (secreted phosphoprotein 1): involved in, IEA
- HSD17B11 (hydroxysteroid 17-beta dehydrogenase 11): involved in, IEA

GO term: androgen catabolic process
The chemical reactions and pathways resulting in the breakdown of androgens, C19 steroid hormones that can stimulate the development of male sexual characteristics.
Identifier: GO:0006710
Synonyms: androgen breakdown; androgen catabolism; androgen degradation
Parent terms: is a steroid catabolic process; is a androgen metabolic process; is a hormone catabolic process
